Organism: Homo sapiens
Source: Harmonizome dataset Pathway Commons Protein-Protein Interactions
Set type: interacting protein
Association: protein-protein associations from low-throughput or high-throughput protein-protein interaction data
Measurement: association by data aggregation

Genes (5):
MAX CLASP2 DYNLL1 ITSN1 CLASP1

Set: CLIP2
CAP-GLY domain containing linker protein 2. The protein encoded by this gene belongs to the family of cytoplasmic linker proteins, which have been proposed to mediate the interaction between specific membranous organelles and microtubules. This protein was found to associate with both microtubules and an organelle called the dendritic lamellar body. This gene is hemizygously deleted in Williams syndrome, a multisystem developmental disorder caused by the deletion of contiguous genes at 7q11.23. Alternative splicing of this gene generates 2 transcript variants. [provided by RefSeq, Jul 2008] (NCBI Entrez Gene Database, 7461)
Link: http://www.ncbi.nlm.nih.gov/gene/7461
